Organism: Homo sapiens
Source: Harmonizome dataset HMDB Metabolites of Enzymes
Set type: metabolite
Association: protein-metabolite associations by manual literature curation
Measurement: association by literature curation

Genes (34):
- APOA1 (apolipoprotein A1)
- APOA4 (apolipoprotein A4)
- APOA5 (apolipoprotein A5)
- APOB (apolipoprotein B)
- APOC3 (apolipoprotein C3)
- APOE (apolipoprotein E)
- CD36 (CD36 molecule (CD36 blood group))
- CEL (carboxyl ester lipase)
- CES1 (carboxylesterase 1)
- CETP (cholesteryl ester transfer protein)
- CPT1A (carnitine palmitoyltransferase 1A)
- CPT1B (carnitine palmitoyltransferase 1B)
- CPT2 (carnitine palmitoyltransferase 2)
- DGAT1 (diacylglycerol O-acyltransferase 1)
- DGAT2 (diacylglycerol O-acyltransferase 2)
- LIPA (lipase A, lysosomal acid type)
- LIPC (lipase C, hepatic type)
- LIPE (lipase E, hormone sensitive type)
- LIPF (lipase F, gastric type)
- LIPG (lipase G, endothelial type)
- LPL (lipoprotein lipase)
- MGLL (monoglyceride lipase)
- MOGAT1 (monoacylglycerol O-acyltransferase 1)
- MOGAT2 (monoacylglycerol O-acyltransferase 2)
- MOGAT3 (monoacylglycerol O-acyltransferase 3)
- MTTP (microsomal triglyceride transfer protein)
- P4HB (prolyl 4-hydroxylase subunit beta)
- PLB1 (phospholipase B1)
- PNLIP (pancreatic lipase)
- PNLIPRP1 (pancreatic lipase related protein 1)
- PNLIPRP2 (pancreatic lipase related protein 2 (gene/pseudogene))
- PNPLA3 (patatin like domain 3, 1-acylglycerol-3-phosphate O-acyltransferase)
- PNPLA4 (patatin like domain 4, phospholipase and triacylglycerol lipase)
- SLC27A1 (solute carrier family 27 member 1)

Gene list: TG(20:4(8Z,11Z,14Z,17Z)/14:1(9Z)/20:4(8Z,11Z,14Z,17Z))
Link: http://www.hmdb.ca/metabolites/HMDB55571
